Organism: Mus musculus
Source: miEAA, GO Annotations indirect mature

microRNAs (24):
- mmu-miR-758-3p
- mmu-miR-340-5p
- mmu-miR-22-3p
- mmu-miR-217-5p
- mmu-miR-7b-5p
- mmu-miR-204-5p
- mmu-miR-9-5p
- mmu-miR-10a-5p
- mmu-miR-155-5p
- mmu-miR-34a-5p
- mmu-miR-29a-3p
- mmu-miR-206-3p
- mmu-miR-138-5p
- mmu-miR-1a-3p
- mmu-miR-324-3p
- mmu-miR-133a-3p
- mmu-miR-362-5p
- mmu-miR-195a-5p
- mmu-miR-29b-3p
- mmu-miR-199a-5p
- mmu-miR-29c-3p
- mmu-miR-200a-3p
- mmu-miR-146b-5p
- mmu-miR-140-5p

microRNA set: peptidyl-lysine deacetylation (GO:0034983)
